Organism: Homo sapiens
Source: Alliance of Genome Resources disease annotations
Evidence codes: IAGP association of genotype and phenotype

Associated genes (1):
- SLC5A5 (solute carrier family 5 member 5): implicated, IAGP

Disease: thyroid dyshormonogenesis 1
A familial thyroid dyshormonogenesis that has material basis in homozygous or compound heterozygous mutation in SLC5A5 on chromosome 19p13.11.
Identifier: DOID:0112185
Synonyms: genetic defect in thyroid hormonogenesis 1; Hypothyroidism, Congenital, due to Dyshormonogenesis, 1; iodide accumulation, transport, or trapping defect; iodine accumulation, transport, or trapping defect; SLC5A5-RELATED CONDITION; TDH1
Parent terms: is a autosomal recessive disease; is a familial thyroid dyshormonogenesis
